EHBP1L1
Homo sapiens, miEAA, miRTarBase mature

microRNAs (2):
hsa-miR-192-5p, hsa-miR-335-5p
